GO term: regulation of lipid biosynthetic process
Species: Macaca mulatta
Database: Gene Ontology annotations
Description: Any process that modulates the frequency, rate or extent of the chemical reactions and pathways resulting in the formation of lipids.
Identifier: GO:0046890
Synonyms: regulation of lipid anabolism; regulation of lipid biosynthesis; regulation of lipid formation; regulation of lipid synthesis; regulation of lipogenesis
Parent terms: is a regulation of biosynthetic process; is a regulation of lipid metabolic process
Regulates: regulates lipid biosynthetic process
Child terms with annotated genes: regulation of triglyceride biosynthetic process (14); regulation of fatty acid biosynthetic process (38); positive regulation of lipid biosynthetic process (66); regulation of steroid biosynthetic process (53); negative regulation of lipid biosynthetic process (43); regulation of phospholipid biosynthetic process (13); regulation of sphingolipid biosynthetic process (9); regulation of retinoic acid biosynthetic process (3); regulation of diacylglycerol biosynthetic process (1)
Aspect: biological process
Evidence codes: IBA biological aspect of ancestor; IEA electronic annotation

Genes annotated directly (4):
- ABCA3 (ATP binding cassette subfamily A member 3): involved in, IEA
- PCK1 (phosphoenolpyruvate carboxykinase 1): involved in, IEA
- MID1IP1 (MID1 interacting protein 1): involved in, IBA
- THRSP (thyroid hormone responsive): involved in, IBA; IEA

Further genes annotated to more specific terms (126):
- ABCA2 (ATP binding cassette subfamily A member 2)
- ABCD1 (ATP binding cassette subfamily D member 1)
- ABCD2 (ATP binding cassette subfamily D member 2)
- ABCG1 (ATP binding cassette subfamily G member 1)
- ABCG4 (ATP binding cassette subfamily G member 4)
- ABHD6 (abhydrolase domain containing 6, acylglycerol lipase)
- ACADVL (acyl-CoA dehydrogenase very long chain)
- ACSL3 (acyl-CoA synthetase long chain family member 3)
- AKR1C1 (aldo-keto reductase family 1, member C1 (dihydrodiol dehydrogenase 1; 20-alpha (3-alpha)-hydroxysteroid dehydrogenase))
- AKT1 (AKT serine/threonine kinase 1)
- ANGPTL4 (angiopoietin like 4)
- APOA4 (apolipoprotein A4)
- APOA5 (apolipoprotein A5)
- APOC1 (apolipoprotein C1)
- APOE (apolipoprotein E)
- AQP8 (aquaporin 8)
- ASAH1 (N-acylsphingosine amidohydrolase 1)
- ASXL3 (ASXL transcriptional regulator 3)
- AVIL (advillin)
- BGLAP (bone gamma-carboxyglutamate protein)
- BMP2 (bone morphogenetic protein 2)
- BMP5 (bone morphogenetic protein 5)
- BMP6 (bone morphogenetic protein 6)
- BRCA1 (BRCA1 DNA repair associated)
- C3 (complement C3)
- CD74 (CD74 molecule)
- CGA (glycoprotein hormones, alpha polypeptide)
- CHP1 (calcineurin like EF-hand protein 1)
- CLCN2 (chloride voltage-gated channel 2)
- CNEP1R1 (CTD nuclear envelope phosphatase 1 regulatory subunit 1)
- COP1 (COP1 E3 ubiquitin ligase)
- CREB1 (cAMP responsive element binding protein 1)
- CYP7A1 (cytochrome P450 family 7 subfamily A member 1)
- DCAF5 (DDB1 and CUL4 associated factor 5)
- DGKH (diacylglycerol kinase eta)
- DGKQ (diacylglycerol kinase theta)
- DKK3 (dickkopf WNT signaling pathway inhibitor 3)
- EGR1 (early growth response 1)
- EIF6 (eukaryotic translation initiation factor 6)
- ELOVL5 (ELOVL fatty acid elongase 5)
- ENPP7 (ectonucleotide pyrophosphatase/phosphodiesterase 7)
- ERLIN1 (ER lipid raft associated 1)
- ERLIN2 (ER lipid raft associated 2)
- FABP5 (fatty acid binding protein 5)
- FAM120A (family with sequence similarity 120 member A)
- FANCD2OS (FANCD2 opposite strand)
- FGF1 (fibroblast growth factor 1)
- FGF19 (fibroblast growth factor 19)
- FSHB (follicle stimulating hormone subunit beta)
- GGCX (gamma-glutamyl carboxylase)
- GIP (gastric inhibitory polypeptide)
- GLTP (glycolipid transfer protein)
- GNAI1 (G protein subunit alpha i1)
- GPER1 (G protein-coupled estrogen receptor 1)
- GPR146 (G protein-coupled receptor 146)
- H6PD (hexose-6-phosphate dehydrogenase/glucose 1-dehydrogenase)
- HTR2A (5-hydroxytryptamine receptor 2A)
- HTR2B (5-hydroxytryptamine receptor 2B)
- HTR2C (5-hydroxytryptamine receptor 2C)
- IFNG (interferon gamma)
- IL1B (interleukin 1 beta)
- INSIG1 (insulin induced gene 1)
- KAT2B (lysine acetyltransferase 2B)
- KAT5 (lysine acetyltransferase 5)
- KIF12 (kinesin family member 12)
- KLHL25 (kelch like family member 25)
- LDLR (low density lipoprotein receptor)
- LOC699486 (liver carboxylesterase 1)
- LOC711440 (aldo-keto reductase family 1 member C3)
- LPCAT3 (lysophosphatidylcholine acyltransferase 3)
- LPGAT1 (lysophosphatidylglycerol acyltransferase 1)
- MAPK1 (mitogen-activated protein kinase 1)
- MARCHF6 (membrane associated ring-CH-type finger 6)
- MLXIPL (MLX interacting protein like)
- MTOR (mechanistic target of rapamycin kinase)
- NFKB1 (nuclear factor kappa B subunit 1)
- NR0B1 (nuclear receptor subfamily 0 group B member 1)
- NR1D1 (nuclear receptor subfamily 1 group D member 1)
- NR1H2 (nuclear receptor subfamily 1 group H member 2)
- NR1H3 (nuclear receptor subfamily 1 group H member 3)
- NR1H4 (nuclear receptor subfamily 1 group H member 4)
- PAQR3 (progestin and adipoQ receptor family member 3)
- PAQR4 (progestin and adipoQ receptor family member 4)
- PDGFA (platelet derived growth factor subunit A)
- PDGFB (platelet derived growth factor subunit B)
- PDK4 (pyruvate dehydrogenase kinase 4)
- PIBF1 (progesterone immunomodulatory binding factor 1)
- PITPNM1 (phosphatidylinositol transfer protein membrane associated 1)
- PITPNM2 (phosphatidylinositol transfer protein membrane associated 2)
- PLA2G3 (phospholipase A2 group III)
- PLA2G6 (phospholipase A2 group VI)
- PLAA (phospholipase A2 activating protein)
- PLCH2 (phospholipase C eta 2)
- PLIN5 (perilipin 5)
- PLPBP (pyridoxal phosphate binding protein)
- PPARA (peroxisome proliferator activated receptor alpha)
- PRKACA (protein kinase cAMP-activated catalytic subunit alpha)
- PRKCD (protein kinase C delta)
- PRMT3 (protein arginine methyltransferase 3)
- PROX1 (prospero homeobox 1)
- PTGS2 (prostaglandin-endoperoxide synthase 2)
- REST (RE1 silencing transcription factor)
- SAMD8 (sterile alpha motif domain containing 8)
- SCAP (SREBF chaperone)
- SCARB1 (scavenger receptor class B member 1)
- SIK1 (salt inducible kinase 1)
- SIRT1 (sirtuin 1)
- SIRT2 (sirtuin 2)
- SIRT4 (sirtuin 4)
- SLC27A1 (solute carrier family 27 member 1)
- SLC45A3 (solute carrier family 45 member 3)
- SNAI1 (snail family transcriptional repressor 1)
- SNAI2 (snail family transcriptional repressor 2)
- SPHK1 (sphingosine kinase 1)
- SPHK2 (sphingosine kinase 2)
- SREBF1 (sterol regulatory element binding transcription factor 1)
- SREBF2 (sterol regulatory element binding transcription factor 2)
- STAR (steroidogenic acute regulatory protein)
- STARD4 (StAR related lipid transfer domain containing 4)
- TMX1 (thioredoxin related transmembrane protein 1)
- TNF (tumor necrosis factor)
- TRIB3 (tribbles pseudokinase 3)
- UBR4 (ubiquitin protein ligase E3 component n-recognin 4)
- WDTC1 (WD and tetratricopeptide repeats 1)
- WNT4 (Wnt family member 4)
- ZNF346 (zinc finger protein 346)
